Organism: Rattus norvegicus
Source: Gene Ontology annotations
Aspect: biological process
Evidence codes: IEP expression pattern; ISO sequence orthology; ISS sequence or structural similarity

Genes annotated directly (8):
- Ampd2 (adenosine monophosphate deaminase 2): acts upstream of or within, ISO
- Asxl1 (ASXL transcriptional regulator 1): involved in, ISO
- Jag1 (jagged canonical Notch ligand 1): involved in, ISS; ISO
- Magi2 (membrane associated guanylate kinase, WW and PDZ domain containing 2): involved in, IEP PMID:15994232
- Myo1e (myosin IE): involved in, ISS; ISO
- Notch2 (notch receptor 2): involved in, ISO
- Podxl (podocalyxin-like): involved in, IEP PMID:15994232
- Wt1 (WT1 transcription factor): involved in, ISO

Further genes annotated to more specific terms (2):
- Lamb2 (laminin subunit beta 2)
- Nphs2 (NPHS2 stomatin family member, podocin)

GO term: podocyte development
The process whose specific outcome is the progression of a glomerular visceral epithelial cell over time, from its formation to the mature structure. A glomerular visceral epithelial cell is a specialized epithelial cell that contains 'feet' that interdigitate with the 'feet' of other glomerular epithelial cells.
Identifier: GO:0072015
Synonyms: glomerular visceral epithelial cell development
Parent terms: is a glomerular epithelial cell development; part of podocyte differentiation
Child terms with annotated genes: metanephric podocyte development (2)
